Disease: methylmalonic aciduria, cblB type
Species: Homo sapiens
Database: GenCC gene-disease validity submissions
Identifier: MONDO:0009614

Genes (1):
- MMAB (metabolism of cobalamin associated B): definitive (autosomal recessive, ClinGen) PMID:12471062 PMID:12514191; strong (autosomal recessive, Labcorp Genetics (formerly Invitae)) PMID:251110 PMID:15781192; definitive (autosomal recessive, Myriad Women's Health); supportive (autosomal recessive, Orphanet); 3 more
